Organism: Caenorhabditis elegans
Source: WormEnrichr library Coexpression Predicted GO Molecular Function 2018
Set type: genes predicted for the term from their co-expression with genes already linked to it

Genes (150):
- emg-1 (Ribosomal RNA small subunit methyltransferase nep-1)
- W09C3.4 (putative DNA-directed RNA polymerase III subunit RPC6)
- exos-9 (Exosome complex component RRP45)
- lsm-4 (putative U6 snRNA-associated Sm-like protein LSm4)
- T13F2.2 (Putative RNA polymerase II transcriptional coactivator)
- arx-5 (putative actin-related protein 2/3 complex subunit 3)
- acl-11 (Phospholipid/glycerol acyltransferase domain-containing protein)
- frg-1 (Protein FRG1 homolog)
- elpc-4 (Elongator complex protein 4)
- crn-2 (Deoxyribonuclease TATDN1)
- ndx-4 (Bis(5'-nucleosyl)-tetraphosphatase)
- R02D3.8 (Exonuclease domain-containing protein)
- snr-1 (Small nuclear ribonucleoprotein Sm D3)
- pdr-1 (E3 ubiquitin-protein ligase parkin;RBR-type E3 ubiquitin transferase;Ubiquitin-like domain-containing protein)
- mrps-11 (Ribosomal protein S11)
- Y57G11C.33 (Ras modification protein ERF4)
- ife-2 (Eukaryotic translation initiation factor 4E-2)
- tipn-1 (Protein TIPIN homolog)
- C32E8.9 (Ethylmalonyl-CoA decarboxylase)
- rpac-40 (DNA-directed RNA polymerases I and III subunit RPAC1)
- taf-6.1 (TAF (TBP-associated transcription factor) family;TAF6 C-terminal HEAT repeat domain-containing protein;Transcription initiation factor TFIID subunit 6)
- sir-2.4 (NAD-dependent protein deacetylase sir-2.4)
- pmlr-1 (FHA domain-containing protein)
- Y53G8AR.5 (RING-type domain-containing protein)
- arx-7 (Actin-related protein 2/3 complex subunit 5)
- sra-14 (G protein-coupled receptor)
- Y48B6A.13 (Diphosphomevalonate decarboxylase)
- mtq-2 (Methyltransferase HEMK2)
- mxl-1 (Max-like protein 1)
- inx-22 (Innexin)
- spt-4 (Transcription elongation factor SPT4)
- rib-1 (Exostosin-1 homolog)
- ubc-16 (Ubiquitin-conjugating enzyme E2 W)
- popl-4 (Ribonuclease P protein subunit p29)
- josd-1 (ubiquitinyl hydrolase 1)
- snr-3 (Sm domain-containing protein;putative small nuclear ribonucleoprotein Sm D1)
- arl-5 (ADP-ribosylation factor-like protein 5)
- R12E2.13 (MIR domain-containing protein)
- csn-5 (COP9 signalosome complex subunit 5)
- cpf-2 (RRM domain-containing protein)
- C25H3.14 (Acyl-coenzyme A thioesterase 13)
- Y48A6B.3 (Putative H/ACA ribonucleoprotein complex subunit 2-like protein)
- cyn-13 (Peptidyl-prolyl cis-trans isomerase;Peptidyl-prolyl cis-trans isomerase E)
- snu-13 (Small nuclear ribonucleoprotein associated homolog 13)
- taf-13 (Transcription initiation factor TFIID subunit 13)
- R05D3.6 (Putative ATP synthase subunit epsilon, mitochondrial)
- lsm-3 (U6 snRNA-associated Sm-like protein LSm3)
- nxt-1 (NTF2-related export protein)
- rnp-3 (RRM domain-containing protein)
- F26D11.1 (Gluconokinase)
- taf-11.3 (Transcription initiation factor TFIID subunit 11)
- fre-1 (NADPH-dependent diflavin oxidoreductase 1)
- tdpt-1 (5'-tyrosyl-DNA phosphodiesterase)
- C07H6.2 (E3 ubiquitin-protein ligase PPP1R11)
- ubh-3 (Ubiquitin carboxyl-terminal hydrolase)
- M02B7.2 (Exonuclease domain-containing protein)
- lcmt-1 (Leucine carboxyl methyltransferase 1)
- Y54E10A.10 (Ribosome production factor 2 homolog)
- rpb-10 (DNA-directed RNA polymerases I, II, and III subunit RPABC5)
- clk-1 (NADPH-dependent 3-demethoxyubiquinone 3-hydroxylase, mitochondrial)
- F52C6.3 (Ubiquitin-like domain-containing protein)
- F10E9.4 (uncharacterized protein)
- trpp-5 (Trafficking protein particle complex subunit 5)
- dnj-21 (Mitochondrial import inner membrane translocase subunit TIM14)
- lsm-1 (U6 snRNA-associated Sm-like protein LSm1)
- pas-6 (Proteasome subunit alpha type-1)
- mdt-10 (Mediator of RNA polymerase II transcription subunit 10)
- ubh-2 (Ubiquitin carboxyl-terminal hydrolase)
- H20J04.9 (Methyltransferase domain-containing protein)
- C49H3.4 (Sm domain-containing protein)
- F28C10.3 (Protein kinase domain-containing protein)
- C25G4.2 (Esterase C25G4.2)
- F45G2.9 (rRNA methyltransferase 2, mitochondrial)
- rnh-1.0 (Ribonuclease H1;ribonuclease H)
- F35H10.5 (Centromere protein X)
- rpc-11 (DNA-directed RNA polymerase subunit;TFIIS-type domain-containing protein)
- dxbp-1 (DNA/RNA-binding protein Kin17 WH-like domain-containing protein)
- cfim-1 (Cleavage and polyadenylation specificity factor subunit 5)
- djr-1.1 (Glutathione-independent glyoxalase DJR-1.1)
- mrpl-13 (Ribosomal protein L13)
- rpb-6 (putative DNA-directed RNA polymerases I, II, and III subunit RPABC2)
- mtm-9 (Myotubularin-related protein 9)
- ZK1127.4 (Protein BCCIP homolog)
- rpb-11 (putative DNA-directed RNA polymerase II subunit RPB11)
- ddx-35 (putative ATP-dependent RNA helicase DHX35 homolog)
- ucr-11 (Cytochrome b-c1 complex subunit 10)
- tomm-20 (Mitochondrial import receptor subunit TOM20 homolog)
- sod-1 (Superoxide dismutase)
- ife-1 (Eukaryotic translation initiation factor 4E-1;eIF-4F 25 kDa subunit)
- psme-3 (Proteasome activator PA28 C-terminal domain-containing protein;Proteasome activator complex subunit 3)
- trx-4 (Thioredoxin)
- seld-1 (putative selenide, water dikinase)
- tut-1 (Cytoplasmic tRNA 2-thiolation protein 1)
- psf-2 (putative DNA replication complex GINS protein PSF2)
- rfk-1 (riboflavin kinase)
- hpr-9 (Cell cycle checkpoint control protein;Cell cycle checkpoint protein hpr-9)
- rpb-12 (DNA-directed RNA polymerases I, II, and III subunit RPABC4)
- B0336.13 (Transcription initiation factor IIA small chain homolog)
- coq-3 (Ubiquinone biosynthesis O-methyltransferase, mitochondrial)
- cyn-11 (Peptidyl-prolyl cis-trans isomerase 11)
- lsm-8 (U6 snRNA-associated Sm-like protein LSm8)
- snr-5 (putative small nuclear ribonucleoprotein F)
- set-29 (SET domain-containing protein)
- Y49F6B.9 (RBR-type E3 ubiquitin transferase)
- parn-1 (3'-5' exoribonuclease parn-1)
- agt-1 (Methylated-DNA--protein-cysteine methyltransferase)
- rpb-8 (putative DNA-directed RNA polymerases I, II, and III subunit RPABC3)
- rpb-9 (DNA-directed RNA polymerase II subunit rpb-9)
- hap-1 (Inosine triphosphate pyrophosphatase)
- vps-29 (Vacuolar protein sorting-associated protein 29)
- sucl-2 (Succinate--CoA ligase)
- crn-5 (Exosome complex component RRP46 homolog)
- F45H10.2 (Cytochrome b-c1 complex subunit 8)
- tin-10 (Mitochondrial import inner membrane translocase subunit Tim10)
- C47B2.2 (Phosphoribosyltransferase domain-containing protein)
- rnf-113 (putative E3 ubiquitin-protein ligase rnf113)
- ife-5 (Eukaryotic translation initiation factor 4E-5)
- trpp-1 (Trafficking protein particle complex subunit)
- frh-1 (Frataxin, mitochondrial)
- rnf-5 (E3 ubiquitin ligase rnf-5;RING finger protein 5;RING-type E3 ubiquitin transferase)
- plp-1 (Transcriptional activator plp-1)
- eme-1 (Crossover junction endonuclease MUS81;ERCC4 domain-containing protein)
- apc-11 (Anaphase-promoting complex subunit 11)
- exos-7 (Ribosomal RNA-processing protein 42)
- cyn-9 (Peptidyl-prolyl cis-trans isomerase 9)
- R151.10 (uncharacterized protein)
- rpoa-49 (RNA polymerase I associated factor, A49-like protein)
- F52C12.6 (Protein kinase domain-containing protein;non-specific serine/threonine protein kinase)
- F37F2.2 (putative signal recognition particle 19 kDa protein)
- sap-49 (Splicing factor 3B subunit 4)
- lsm-5 (U6 snRNA-associated Sm-like protein LSm5)
- tsen-34 (tRNA-intron lyase;tRNA_int_endo domain-containing protein)
- rpb-5 (DNA-directed RNA polymerases I, II, and III subunit RPABC1)
- fipp-1 (Pre-mRNA polyadenylation factor Fip1 domain-containing protein)
- ubc-14 (Ubiquitin-conjugating enzyme E2 G2)
- rab-35 (Ras-related protein Rab-35)
- C47G2.3 (Mitochondrial import inner membrane translocase subunit tim-22)
- eif-3.K (Eukaryotic translation initiation factor 3 subunit K)
- nst-1 (Guanine nucleotide-binding protein-like 3 homolog)
- gtf-2H4 (General transcription factor IIH subunit 4)
- F56C11.3 (Sulfhydryl oxidase)
- mog-2 (putative U2 small nuclear ribonucleoprotein A')
- C01G10.7 (Citramalyl-CoA lyase, mitochondrial)
- C06E1.9 (ASCC2 family CUE domain-containing protein)
- rsp-5 (putative splicing factor, arginine/serine-rich 5)
- mdt-31 (Mediator of RNA polymerase II transcription subunit 31)
- rps-29 (Small ribosomal subunit protein uS14)
- riok-2 (Serine/threonine-protein kinase RIO2)
- rpc-25 (DNA-directed RNA polymerase III subunit RPC8)
- hpo-18 (ATP synthase subunit epsilon, mitochondrial)

Gene set: ribosomal large subunit binding (GO:0043023)
